Regulator: mmu-miR-293-5p
Species: Mus musculus
Database: RegNetwork

Targets (24):
Gpbp1 Tia1 Prpf4b Sec24a Map3k1 Lamp2 Zbtb33 Coa3 Ctcfl Mycn Eif4g2 Lats1 Shroom3 Fgfrl1 Zfp281 Cbx4 Hmbox1 Sfr1 Kdm3a Sptbn1 Arid2 Tnrc6a Csnk1a1 Btg3
